Relations of Homo sapiens ISG15 in MSigDB transcription factor motif sets, through Pathway Commons

ISG15 has its expression controlled by IRF1; IRF7 [PMID 31154625]; IRF8; NF1; STAT1; STAT2.